microRNA set: Defective LFNG causes SCDO3
Species: Homo sapiens
Database: miEAA, miRPathDB Reactome mature

microRNAs (6):
- hsa-miR-181a-5p
- hsa-miR-34c-5p
- hsa-miR-5695
- hsa-miR-146a-5p
- hsa-miR-27b-3p
- hsa-miR-23b-3p
